MP_ABNORMAL_LIMB_POSTURE
Mus musculus, MSigDB 2026.2.Mm, Mammalian Phenotype Ontology

atypical intentionally or habitually assumed position of the limbs compared to the normal carriage of the body

Exact source: MP:0004263

Members (29):
Araf Cdo1 Clcn1 Clp1 Cntn1 Cntnap1 Dnajc11 Egr3 Fig4 Gria2 Kif1a Lamb1 Large1 Lrsam1 Map1b Mecom Meox2 Mpz Myo5a Myt1l Neurog2 Ntf3 Rnd3 Rora Slc12a6
Slc6a9 Sox10 Stac3 Tcf15
